Structure: P5.a
Species: Caenorhabditis elegans
Database: WormBase anatomy annotations
Description: descendent cell of P5, anterior
Identifier: WBbt:0006881
Parent terms: is a post-embryonic cell

Genes expressed here (5):
- pig-1 (Maternal embryonic leucine zipper kinase): uncertain, WBPaper00027680
- ceh-6 (Homeobox protein ceh-6): WBPaper00004617
- ref-2 (Zinc finger transcription factor ref-2): WBPaper00005355
- cki-1 (Cyclin-dependent kinase inhibitor 1): WBPaper00003201
- nlp-26 (Neuropeptide-Like Protein): WBPaper00059670
